Organism: Sus scrofa
Source: Gene Ontology annotations
Aspect: molecular function
Evidence codes: IBA biological aspect of ancestor; IEA electronic annotation; ISS sequence or structural similarity

Genes annotated directly (3):
- TACC1 (transforming acidic coiled-coil containing protein 1): enables, IBA
- MED1 (mediator complex subunit 1): enables, ISS; IBA; IEA
- NCOR1: enables, IBA

Genes annotated directly: enables, IEA (14):
- ARID5A (AT-rich interaction domain 5A)
- BRD8 (bromodomain containing 8)
- GTF2B (general transcription factor IIB)
- GTF2H1 (general transcription factor IIH subunit 1)
- MED12 (mediator complex subunit 12)
- MED13 (mediator complex subunit 13)
- MED16 (mediator complex subunit 16)
- MED17 (mediator complex subunit 17)
- MED30 (mediator complex subunit 30)
- MED4 (mediator complex subunit 4)
- PRMT2 (protein arginine methyltransferase 2)
- TAF11 (TATA-box binding protein associated factor 11)
- TAF7 (TATA-box binding protein associated factor 7)
- THRAP3

GO term: nuclear thyroid hormone receptor binding
Binding to a nuclear thyroid hormone receptor.
Identifier: GO:0046966
Parent terms: is a nuclear receptor binding
